# wdfy-2

Organism: Caenorhabditis elegans
Source: WormEnrichr library PPI Hubs BioGRID 2018
Set type: interaction partners of the named gene

Genes (14):
acl-9, apc-11, C06E1.1, C36H8.1, F13E6.1, F17E9.5, F56A8.3, mctp-1, praf-3, ret-1, snx-1, srlf-32, Y38C1AA.7, yop-1
